Compound: AM 404
Species: Homo sapiens
Database: DSigDB
Evidence: PubChem bioassay activity

Targets (9):
- ALOX15 (arachidonate 15-lipoxygenase): Potency 0.2512 uM
- CACNA1B (calcium voltage-gated channel subunit alpha1 B)
- CYP2C9 (cytochrome P450 family 2 subfamily C member 9): Potency 5.0119 uM
- CYP3A4 (cytochrome P450 family 3 subfamily A member 4): Potency 5.0119 uM
- GAA (alpha glucosidase): Potency 31.6228 uM
- HPGD (15-hydroxyprostaglandin dehydrogenase): Potency 35.4813 uM
- MAPT (microtubule associated protein tau)
- PLA2G7 (phospholipase A2 group VII)
- TDP1 (tyrosyl-DNA phosphodiesterase 1): Potency 21.136 uM; Potency 26.6086 uM
